Organism: Mus musculus
Source: Enrichr library Allen Brain Atlas
Set type: genes expressed above or below the brain average in a brain structure
Resource: http://www.brain-map.org/

Up-regulated or higher (301):
Apoc4, Mthfd2, P3h1, Ubl4b, Pabpc4, Nr1h3, Cxcl13, Eng, Impg1, Map3k8, Pcbd1, Ccn4, Haus8, Bik, Usp16, Slc25a32, Mlc1, Bpifa1, Ifrd2, Riok1, Ripk3, Grap2, Cd79a, Adamts2, Mogat2,
Gabrq, Clcc1, Slamf9, Fars2, Gpr62, Tmem38b, Mcm4, Wif1, Smad2, Pafah2, Aldh1l2, Emp3, Recql5, G3bp1, Ido2, Hck, C21ORF62, Timm50, Obscn, Lat, Fam53a, Nipsnap3a, Foxm1, Adrb2, Rpl12,
Pomc, Krt14, Angel2, Lair1, Gba1, Slc28a2, F3, Msrb2, Cideb, Eaf2, Hoxd10, Hdc, KIAA0895, Klkb1, Tmem53, Stk11ip, Gpat2, Egf, C17ORF104, Xpc, Accs, Marco, Rnf139, Asb4, Mapkap1,
Scara5, Pcdhb14, Isl2, Pla2g4a, Kcnv2, Arl10, Eya4, C19ORF43, Hsf2, Akr1b10, Slc2a4, Ralgps2, Rbmx2, Fezf1, Bpifb1, Bsx, Nudcd2, Lgals2, Dcbld1, Tmc6, Maob, Prr5, Nlrx1, Vat1, Gtf2h1,
Magel2, Rhpn1, Dnajc16, Adat2, Rnf138, Plcd1, Smc1b, Srms, Polr2c, Zfp618, Tex28, Arsk, Ano1, Slc5a11, Ung, Rnase10, Dpm3, Kif18a, Rfx1, Abcc9, Tmprss11d, Slc6a20b, CALML5, Npff, Usp50,
Fbxl4, Sla2, Nemp1, Rbm11, Atg7, Crp, Isl1, Or6s1, VN1R4, Zscan10, Phospho2, Crabp2, Lmbr1l, Ifit1bl2, Haus4, Alpi, C19ORF47, Spata4, Peli2, Stat5b, Slc6a18, Arhgap22, Hyal1, Enox2, Card11,
Atf3, Rwdd2b, Aimp2, Trhde, Pacrgl, C1ORF100, Gna15, Cwc25, Vtn, Nit2, Dhrs7c, Thbd, Slc4a1, Tnfrsf11b, Zc3h8, Tmem161b, Acss1, Cinp, C5ORF45, Spon2, Shq1, D2hgdh, Frg1, Cul7, Sardh,
UGT2B28, Il17rb, Chad, Ints9, Lox, Cdk20, Wdpcp, Slc24a1, Nkg7, Cldn22, Lmo1, C11ORF85, Gsta3, Muc13, Pax9, C12ORF66, Vwa1, Pts, Hemgn, Ddx5, Cldn10, Gpr35, Cav1, Plpp5, Lsm2,
Bcl3, Fank1, Fbln1, Pmch, Lamp3, Adi1, Hook3, Bcs1l, Lrrc40, Dcxr, Rsu1, Pdgfrb, Ccnb1, Arhgap36, Slamf7, Gpc4, Mpo, Adamts8, Kera, Dusp19, Gstm4, Appbp2, Nup42, Panx3, Tgfbr1,
Fcrl5, Pcdhb5, Alkbh3, Cd320, Cyp1b1, Psmg2, Wnt6, Entpd6, Dnase2a, Foxj3, Tyk2, Mapk12, Cetn3, Slc25a24, Mettl21a, Htr6, Tmem125, Insl5, Tmem168, Abcg2, Acoxl, Plscr1, Mtmr10, Spaca4, Hars2,
Trim28, Rad51ap1, Sft2d2, Tnk1, Spag11b, Aff4, C6ORF211, Lrrc42, Gpn3, Prmt6, Arl6, Pgr, Bpifa2, Mpg, Rassf6, Pdia2, Dennd10, C10ORF10, Slc5a2, Slc16a14, Arg1, Nadsyn1, Rnase4, Mageb16, Dlx1,
Unc119, Ncstn, Vma22, Ggt1, Isg15, Ube2q2, Rnps1, Kif17, Ccs, ZNF275, Fastkd5, Pold2, Nupr1, Mrpl24, Clrn3, Fgf3, Ghrhr, Cwc15, Ar, Atg10, Gfra3, Ctsz, Ostc, Pdik1l, Arpc1b,
Ngfr

Down-regulated or lower (300):
Aars1, Abcc5, Abcg1, Abtb1, Acadvl, Acbd5, Acsl3, Acvrl1, Adgrg1, Adrm1, Agtpbp1, Ahcyl1, Aip, Akr1e1, Amd1, Ankrd52, Apbb3, Aplp2, App, Art3, Asxl2, Atg12, Atp5mc3, Atp5mg, Atp5mk,
Atp6v1d, Bltp1, BOD1L1, Btbd2, C15ORF59, C16ORF59, C19ORF52, C1ORF43, C3ORF17, C4ORF36, C5ORF34, C6ORF222, Cacnb2, Cacng7, Cadm4, Camsap2, Caskin1, Cbx6, Ccdc124, Ccdc87, Ccdc91, Ccdc92, Cct3, Cct5, Cd207,
Cdc16, Cdh20, Cdk16, Cdk8, Cds1, Cel, Ckap5, Clpp, Cltc, Commd7, Copz2, Cox11, Cox6a1, Coxfa4, Crisp1, Cwc22, D130043K22Rik, Dctn3, Dhx36, Dnaja2, Dph3, Dpp8, Dstyk, Dync1li2, Ebf1,
Eef2, Ehd2, Eif1ax, Eif2ak1, Elac2, Ercc1, Ezh2, Fbxl15, Fbxl17, Fbxo7, fh, Fibcd1, Foxj1, Frmd4a, Fxr1, Gak, Galnt6, Gdap2, Gde1, Gfod1, Glrb, Gng3, Gp2, Gpkow, Gspt1,
Hcn1, Hgs, Higd2a, Hnrnpr, Hoxc12, Hspd1, Iffo1, Ift88, Inpp5j, Insig2, Ints11, Iqcb1, Kcnab1, Kcnk9, Kctd3, Rbp2, KIAA1377, KIAA1549L, Klhl4, Krt12, Lamp1, Lbr, Dld, Lgi2, Lgi3,
Lin52, Lmo4, Lmtk2, Lrrfip1, Bap1, Map1lc3b, Mapk8, Mecr, Med19, Meis2, Mettl3, Mgat3, Mgst3, Mitf, Mphosph8, Mrfap1, Mrpl3, Mrpl34, Mrpl58, Mrps18a, Mtg1, Mthfs, Mtmr7, Mtrex, Myo18a,
Nacc2, Nckipsd, Ncoa1, Ndrg4, Ndufb2, Nek1, Nfe2l1, Nmnat2, Nrip3, Nsmce2, Nt5m, Nudt7, Nup188, Nup85, Opcml, Oxr1, Oxsr1, P2ry13, P4hb, Pank4, Park7, Pcgf3, Pdhx, Pdpk1, Pds5a,
Pdzd2, Pdzd7, Pex16, Pgk1, Pgp, Phldb1, Pisd, Pak1, Plbd2, Plekha5, Plekhm2, Plpbp, Plxnb3, Polb, Polr3a, Pomp, Ppm1a, Ppm1h, Ppp1r1b, Ppp2r3a, Ppp5c, Prdx5, Prpf40b, Psmc1, Ptgfrn,
Ptprb, Pygo1, Qrsl1, Rab10, Rab1a, Rabep1, Rad23a, Ranbp1, Rbm3, Rflnb, Rhot1, Rnf103, Rnf214, Rnf6, Rpgrip1, Rtp1, Rxylt1, Scn8a, Scrt1, Serbp1, Sik2, Sin3a, Slc2a6, Slc45a1, Slc5a1,
Slc71a2, Slco2a1, Smad1, Smc3, Smchd1, Snap25, Snapc3, Snapc4, Sncb, Snrnp200, Snx19, Sox8, Sox9, Spsb3, Srm, Srpk2, Srsf11, St13, St3gal3, Stam, Stxbp5, Sugt1, Supv3l1, Surf1, Tbc1d19,
Tbc1d5, Tbk1, Th, Ticam2, Timm23, Timm44, Tk2, Tlk2, Tmbim1, Tmcc1, Tmem25, Tmem98, Tpi1, Tppp2, Tpr, Trappc3, Trappc8, Trim23, Trim37, Trp53i13, Trp53inp2, Ttll8, Ttyh3, Tulp1, Ube4a,
Ube4b, Ubl3, Ubr1, Ufm1, Unc80, Usp7, Virma, Vmp1, Vps36, Vrk1, Wdr7, Rad51, Xrn2, Ywhah, Ywhaq, Ywhaz, Zfp385b, Zfp830, Zmat3, ZNF23, ZNF398, ZNF502, ZNF597, Zswim7, Zwint

Set: medial tuberal nucleus
